Organism: Mus musculus
Source: miEAA, TransmiR Transcription factors precursor

microRNAs (343):
mmu-let-7a-2, mmu-let-7i, mmu-mir-100, mmu-mir-101b, mmu-mir-101c, mmu-mir-103-1, mmu-mir-103-2, mmu-mir-107, mmu-mir-1192, mmu-mir-12178, mmu-mir-12180, mmu-mir-12181, mmu-mir-12185, mmu-mir-12186, mmu-mir-12188, mmu-mir-12192, mmu-mir-12194, mmu-mir-12197, mmu-mir-12201, mmu-mir-12205, mmu-mir-124-2, mmu-mir-125b-1, mmu-mir-125b-2, mmu-mir-1271, mmu-mir-128-2,
mmu-mir-1291, mmu-mir-1306, mmu-mir-139, mmu-mir-140, mmu-mir-147, mmu-mir-148a, mmu-mir-148b, mmu-mir-149, mmu-mir-151, mmu-mir-152, mmu-mir-153, mmu-mir-1839, mmu-mir-185, mmu-mir-186, mmu-mir-187, mmu-mir-188, mmu-mir-1892, mmu-mir-1893, mmu-mir-1894, mmu-mir-1896, mmu-mir-1904, mmu-mir-1905, mmu-mir-1927, mmu-mir-1929, mmu-mir-1930,
mmu-mir-1933, mmu-mir-1938, mmu-mir-1945, mmu-mir-1946b, mmu-mir-1949, mmu-mir-1950, mmu-mir-1951, mmu-mir-1953, mmu-mir-1954, mmu-mir-1958, mmu-mir-1960, mmu-mir-1962, mmu-mir-1963, mmu-mir-1970b, mmu-mir-1970c, mmu-mir-1981, mmu-mir-1982, mmu-mir-200a, mmu-mir-200b, mmu-mir-204, mmu-mir-207, mmu-mir-208b, mmu-mir-210, mmu-mir-211, mmu-mir-21b,
mmu-mir-23b, mmu-mir-24-1, mmu-mir-27b, mmu-mir-2861, mmu-mir-28a, mmu-mir-28c, mmu-mir-3062, mmu-mir-3063, mmu-mir-3064, mmu-mir-3066, mmu-mir-3068, mmu-mir-3069, mmu-mir-3075, mmu-mir-3077, mmu-mir-3081, mmu-mir-3083b, mmu-mir-3084-1, mmu-mir-3084-2, mmu-mir-3086, mmu-mir-3091, mmu-mir-3094, mmu-mir-3095, mmu-mir-3098, mmu-mir-30c-1, mmu-mir-30e,
mmu-mir-3101, mmu-mir-3102, mmu-mir-3103, mmu-mir-3104, mmu-mir-3109, mmu-mir-32, mmu-mir-320, mmu-mir-33, mmu-mir-331, mmu-mir-339, mmu-mir-345, mmu-mir-3471-1, mmu-mir-3473c, mmu-mir-3473d, mmu-mir-3473e, mmu-mir-3473g, mmu-mir-3474, mmu-mir-34b, mmu-mir-34c, mmu-mir-350, mmu-mir-3618, mmu-mir-362, mmu-mir-375, mmu-mir-3960, mmu-mir-3968,
mmu-mir-423, mmu-mir-429, mmu-mir-486a, mmu-mir-489, mmu-mir-490, mmu-mir-491, mmu-mir-500, mmu-mir-501, mmu-mir-5046, mmu-mir-5104, mmu-mir-5104b, mmu-mir-5114, mmu-mir-5116, mmu-mir-5122, mmu-mir-5123, mmu-mir-5125, mmu-mir-5126, mmu-mir-5131, mmu-mir-5133, mmu-mir-5134, mmu-mir-5135, mmu-mir-5136, mmu-mir-532, mmu-mir-551b, mmu-mir-5616,
mmu-mir-5618, mmu-mir-5620, mmu-mir-5622, mmu-mir-5623, mmu-mir-5624, mmu-mir-5625, mmu-mir-5709, mmu-mir-6236, mmu-mir-6336, mmu-mir-6337, mmu-mir-6345, mmu-mir-6347, mmu-mir-6352, mmu-mir-6353, mmu-mir-6371, mmu-mir-6374, mmu-mir-6376, mmu-mir-6384, mmu-mir-6391, mmu-mir-6392, mmu-mir-6399, mmu-mir-6400, mmu-mir-6402, mmu-mir-6403, mmu-mir-6405,
mmu-mir-6407, mmu-mir-653, mmu-mir-6538, mmu-mir-6539, mmu-mir-6540, mmu-mir-6541, mmu-mir-6546, mmu-mir-664, mmu-mir-678, mmu-mir-681, mmu-mir-687, mmu-mir-688, mmu-mir-6897, mmu-mir-6898, mmu-mir-6899, mmu-mir-6900, mmu-mir-6902, mmu-mir-6904, mmu-mir-6905, mmu-mir-6906, mmu-mir-6907, mmu-mir-6908, mmu-mir-6909, mmu-mir-691, mmu-mir-6916,
mmu-mir-6918, mmu-mir-6919, mmu-mir-692-2, mmu-mir-692-3, mmu-mir-6921, mmu-mir-6922, mmu-mir-6925, mmu-mir-6927, mmu-mir-6928, mmu-mir-6929, mmu-mir-693, mmu-mir-6930, mmu-mir-6931, mmu-mir-6938, mmu-mir-694, mmu-mir-6942, mmu-mir-6946, mmu-mir-6947, mmu-mir-6948, mmu-mir-695, mmu-mir-6950, mmu-mir-6954, mmu-mir-6956, mmu-mir-6957, mmu-mir-6958,
mmu-mir-6959, mmu-mir-6960, mmu-mir-6964, mmu-mir-6965, mmu-mir-6966, mmu-mir-6967-1, mmu-mir-6967-2, mmu-mir-6968, mmu-mir-697, mmu-mir-6977, mmu-mir-6979, mmu-mir-6984, mmu-mir-6985, mmu-mir-6986, mmu-mir-6992, mmu-mir-6993, mmu-mir-6997, mmu-mir-6998, mmu-mir-6999, mmu-mir-7001, mmu-mir-7002, mmu-mir-7003, mmu-mir-7009, mmu-mir-7010, mmu-mir-7015,
mmu-mir-7016, mmu-mir-7019, mmu-mir-7020, mmu-mir-7023, mmu-mir-7024, mmu-mir-7026, mmu-mir-7034, mmu-mir-7035, mmu-mir-7036b, mmu-mir-7037, mmu-mir-7038, mmu-mir-7039, mmu-mir-704, mmu-mir-7041, mmu-mir-7042, mmu-mir-7043, mmu-mir-7044, mmu-mir-7046, mmu-mir-705, mmu-mir-7051, mmu-mir-7053, mmu-mir-7055, mmu-mir-7056, mmu-mir-7057, mmu-mir-7061,
mmu-mir-7064, mmu-mir-7068, mmu-mir-7069, mmu-mir-7070, mmu-mir-7071, mmu-mir-7073, mmu-mir-7082, mmu-mir-7083, mmu-mir-7085, mmu-mir-7086, mmu-mir-7087, mmu-mir-7089, mmu-mir-7115, mmu-mir-7116, mmu-mir-7119, mmu-mir-713, mmu-mir-717, mmu-mir-719, mmu-mir-7212, mmu-mir-7216, mmu-mir-7219, mmu-mir-7220, mmu-mir-7225, mmu-mir-7227, mmu-mir-7229,
mmu-mir-7231, mmu-mir-7236, mmu-mir-7239, mmu-mir-7240, mmu-mir-744, mmu-mir-7578, mmu-mir-761, mmu-mir-762, mmu-mir-7647, mmu-mir-7650, mmu-mir-7653, mmu-mir-7661, mmu-mir-7662, mmu-mir-7665, mmu-mir-7667, mmu-mir-7670, mmu-mir-7672, mmu-mir-7674, mmu-mir-7682, mmu-mir-7a-1, mmu-mir-7b, mmu-mir-804, mmu-mir-8090, mmu-mir-8093, mmu-mir-8095,
mmu-mir-8098, mmu-mir-8099-1, mmu-mir-8100, mmu-mir-8104, mmu-mir-8106, mmu-mir-8107, mmu-mir-8108, mmu-mir-8114, mmu-mir-8115, mmu-mir-8118, mmu-mir-8119, mmu-mir-8120, mmu-mir-872, mmu-mir-877, mmu-mir-879, mmu-mir-9-3, mmu-mir-935, mmu-mir-9768

microRNA set: Utf1
